Compound: TEFLUDAZINE
Species: Homo sapiens
Database: Probes & Drugs

Targets (8):
- DRD1 (dopamine receptor D1): biochemical pActivity 7.72
- HTR2B (5-hydroxytryptamine receptor 2B): biochemical pActivity 8.51
- HTR2A (5-hydroxytryptamine receptor 2A): biochemical pActivity 8.51
- ADRA1D (adrenoceptor alpha 1D): biochemical pActivity 7.77
- ADRA1B (adrenoceptor alpha 1B): biochemical pActivity 7.77
- DRD2 (dopamine receptor D2): biochemical pActivity 7.85
- HTR2C (5-hydroxytryptamine receptor 2C): biochemical pActivity 8.51
- ADRA1A (adrenoceptor alpha 1A): biochemical pActivity 7.77
